Organism: Homo sapiens
Source: ChEA3 tissue library, cervix
Content: genes co-expressed with the factor in samples of this tissue

Co-expressed genes (300):
YES1, KIF5B, UHMK1, CAMSAP2, DESI2, RWDD4, EXOC5, CFAP97, VN1R83P, ZFP91, GABPA, ALKBH8, ZNF146, ARL6, ZBTB41, TRUB1, C4orf46, CARNMT1, TOPORS, SSX2IP, C10orf88, NUDT21, C18orf54, CPOX, BBS10,
PRIMPOL, NCBP2, SLC25A46, FBXO28, NAA50, FEM1B, REEP3, ARPP19, NCKAP1, BIVM-ERCC5, SERTAD4, BBS12, GNG12, RAG1, LRRC1, IMPACT, MIB1, SPIN1, SCYL2, POLR3G, ARL5A, CRYBG3, AKIRIN1, CSNK1G3, KATNAL1,
TRAPPC6B, RRAS2, URI1, UAP1, ZNF658, TWF1, SEC24B, KAT14, FAM3C, KPNA3, STRN, CBFB, MARCHF5, DEK, CUL2, ZNF132, ZNF730, ZNF92, CTD-2623N2.3, PI4K2B, PLAA, FAM199X, NEDD1, MZT1, SEC23A,
ABHD10, CMPK1, NDFIP2, MBOAT2, RAP2A, NUP50, BBS7, RDH14, EPB41L4B, YWHAQ, ASAP2, METAP1, CGGBP1, HNRNPK, DEPDC1, POLR3F, ZNF189, SP3, DSTN, AP3S1, RBM27, RASA1, SMARCAD1, ZMYND11, DIMT1,
ZW10, TRIM60P18, RP11-761N21.2, CSDE1, ZNF823, KLHL5, PPP1CB, CD2AP, ARHGEF35, JRKL, CBX3, VGLL3, SOCS4, ARSJ, TMX2P1, SMAD5, MAGEE1, CPNE3, RYK, CTNNAL1, MTERF3, GNAI1, ELOVL4, ZNF879, FAM20B,
DENR, PRKCI, THAP12, PRELID3B, PIK3CA, DCK, PTMA, PLS1, HOOK1, FGD6, KLHL23, PCNP, TMEM263, ZNF148, RHEBP2, RAD21, NANP, RALGPS2, CRK, PAPOLA, MANEA, MSANTD4, ZNF436, EFCAB7, IL17D,
SPAST, PLK4, RAB10, LPGAT1, PPM1A, FAM3C2P, KIF2A, DNAJC25, AIDA, RP11-140L24.4, BPNT2, PREP, PPP1R3D, SH3YL1, HNRNPA3, B3GNT2, LRRC58, AL109923.1, FBXO45, RNF6, GSK3B, VEZT, SGMS2, CENPQ, ZNF658B,
NAA30, ZNF112, SOCS6, LNX2, SPRED1, STEAP1, LRRC40, LCA5, PSMD12, FPGT, UBE2G1, CAAP1, CMAS, TRAM1, WASL, HOXD8, HERC3, TMED7, FAR1, ARMC1, GNPNAT1, USP1, CTAGE15, HEBP2, MAP4K3,
RAB14, RAD54B, SLBP, SUGCT, GPR180, ARHGAP29, TOMM70, USP14, CAMK2N1, TFPI2, SUCO, ANKRD50, WASF3, NRIP1, FBXL21P, UBE2K, ZNF354A, MATN3, ZNF878, TMTC3, EVA1A, CORO1C, PCDHAC1, LGALSL, CIP2A,
ARL1, TRPC1, TBX18, OLA1, WDFY1, CD109, SMIM13, ANKIB1, ZNF700, HMGN1, HS2ST1, RAB4A, VAMP4, PPP2R5E, PEX7, PTBP3, LIG4, TRNP1, TIGD4, FKTN, USO1, CDV3, ZBTB6, ZBTB33, CFHR3,
EFR3A, STYX, KYAT3, OTUD6B, TMX3, MGME1, TBL1XR1, BEX1, ENOPH1, QKI, INSIG2, SLK, CKAP2, REST, CCNY, TMEM64, MAP4K4, ZNF260, ZNF799, SET, PHACTR2, EPS15, FZD6, BNIP3P17, TRAM1L1,
PFN2, IFT52, B3GLCT, CBX1, RGS20, MTFR1, RP11-641D5.1, CYGB, C1GALT1, FRS2, VN1R108P, COPS8, ZNF625-ZNF20, CTSV, SERPINB5, VEGFC, DCBLD2, ABITRAM, HOXA2, HYCC1, FAM110C, CDC50A, BEX2, ENDOD1, YTHDC1

Transcription factor: ZNF443 (zinc finger protein 443)
